# nuclear polyadenylation-dependent snoRNA catabolic process

Organism: Arabidopsis thaliana
Source: Gene Ontology annotations
Aspect: biological process
Evidence codes: IBA biological aspect of ancestor

The chemical reactions and pathways occurring in the nucleus and resulting in the breakdown of a small nucleolar RNA (snoRNA) molecule, initiated by the enzymatic addition of a sequence of adenylyl residues (polyadenylation) at the 3' end the target snoRNA.

Genes annotated directly (3):
- AT2G32415 (Polynucleotidyl transferase, ribonuclease H fold protein with HRDC domain-containing protein): involved in, IBA
- AT1G54440 (Polynucleotidyl transferase, ribonuclease H fold protein with HRDC domain-containing protein): involved in, IBA
- AT5G35910 (Polynucleotidyl transferase, ribonuclease H fold protein with HRDC domain-containing protein): involved in, IBA

Identifier: GO:0071036
Parent terms: is a sno(s)RNA catabolic process; is a nuclear RNA surveillance
